# sirohydrochlorin ferrochelatase activity

Organism: Arabidopsis thaliana
Source: Gene Ontology annotations
Aspect: molecular function
Evidence codes: IBA biological aspect of ancestor; IDA direct assay; IEA electronic annotation

Catalysis of the reaction: siroheme + 2 H+ = Fe(2+) + sirohydrochlorin.

Genes annotated directly (1):
- SIRB (sirohydrochlorin ferrochelatase B): enables, IDA PMID:15545265; IEA; IBA

Identifier: GO:0051266
Synonyms: sirohydrochlorin ferro-lyase activity
Parent terms: is a lyase activity
